# DNA 5'-adenosine monophosphate hydrolase activity

Organism: Candida parapsilosis CDC317
Source: Gene Ontology annotations
Aspect: molecular function
Evidence codes: IEA electronic annotation

Catalysis of the reactions: a 5'-end adenosine-5'-diphospho-5'-2'-deoxyribonucleoside-DNA + H2O = a 5'-end 5'-phospho-2'-deoxyribonucleoside-DNA + AMP + 2 H+; and: a 5'-end adenosine-5'-diphospho-5'-ribonucleoside-2'-deoxyribonucleotide-DNA + H2O = a 5'-end 5'-phospho-ribonucleoside-2'-deoxyribonucleotide-DNA + AMP + 2 H+. Nucleophilic release of a covalently linked adenylate residue from a DNA strand, leaving a 5' phosphate terminus.

Genes annotated directly (1):
- CPAR2_802060 (uncharacterized protein): enables, IEA

Identifier: GO:0033699
Synonyms: DNA 5'-adenylate hydrolase activity
Parent terms: is a pyrophosphatase activity
